Organism: Homo sapiens
Source: PathWhiz, Enrichment Map gene sets

Genes (7):
ABCB1, ABCC1, ABCC2, ABCG2, SLCO1B3, TUBA1B, TUBB1

Pathway: Paclitaxel Action Pathway
Identifier: PW000239
